Organism: Saccharomyces cerevisiae S288C
Source: Gene Ontology annotations
Aspect: molecular function
Evidence codes: IBA biological aspect of ancestor

Genes annotated directly (1):
- MET6 (5-methyltetrahydropteroyltriglutamate-homocysteine S-methyltransferase): enables, IBA

GO term: methionine synthase activity
Catalysis of the reaction: (6S)-5-methyl-5,6,7,8-tetrahydrofolate + L-homocysteine = (6S)-5,6,7,8-tetrahydrofolate + L-methionine.
Identifier: GO:0008705
Synonyms: 5-methyltetrahydrofolate-homocysteine S-methyltransferase activity; cobalamin-dependent methionine synthase activity
Parent terms: is a S-methyltransferase activity
